Transcription factor: ZNF608 (zinc finger protein 608)
Species: Homo sapiens
Database: ChEA3 tissue library, heart
Content: genes co-expressed with the factor in samples of this tissue

Co-expressed genes (299):
ACVR2B, KDM6A, ZKSCAN2, E2F5, TET1, STOX1, KIAA1958, MINAR1, ARHGAP42, TPM3P9, DGKK, TRIM71, STRBP, HELLS, CTTNBP2, LEF1, ADAM28, SALL1, NR6A1, ZNF93, ZNF124, KDM1A, POLD3, SYT10, TCF20,
CBX5, P3H2, TIAM2, XKR5, ENPP7P8, WNK3, ZNF730, CCNJ, SKA1, MYCL, CSNK2A2, RP11-175P13.3, SPIN4, CCKBR, SMARCC1, ZNF43, BEND3, HIC2, ZNF571, HNRNPU, BMPER, NUP50, PTPN13, RAD54L2, LAMA1,
FANCD2, LGR4, AFF2, SIN3A, ZNF286A, SEPTIN3, CASK, LRIG3, CDCA7, DTL, CAPN13, BRIP1, RPS3AP34, NEO1, EZH2, ZNF280B, SOX11, SMAD9, TOX3, FGD6, CSE1L, SPMIP5, CCNF, RP13-726E6.2, PSPC1,
MCM8, TIAM1, CLVS2, EPHB2, FBXO5, SGPL1, STIL, FGF10, TET3, REST, TTF2, SMC3, SCML2, POLE, DEPDC1B, NETO1, MEIS1, USP51, CGNL1, RAD51AP1, GINS1, MSH6, PLPPR5, ASXL3, ARID2,
PLCH1, MCM10, SGO1, SDK2, PROKR1, IPO5P1, PRIM1, PRDM1, RFWD3, DNA2, NRP2, NCBP3, ZMYM3, CIT, CPSF3, HACD3, ZNF625, GRK3, LYPD6, KIF4A, ALX1, PROM1, ZBTB39, FOXA1, MEX3A,
FAM89A, MSH2, TTLL4, NUP155, DYRK2, UGT3A2, FLRT3, CCDC138, CCDC34, RP11-15H20.8, CEP72, PPAT, MID1, SOFU1, SENP1, ACP3, ZNF92, NCAPG, ZIK1, FIRRM, ZNF134, GRIN2B, FAM234B, ZSCAN12, ZNF792,
FADS1, TENM4, TENM3, JAKMIP2, KIF15, CHEK1, ZNF195, NINL, ATP6V0A2, ZNF516, DTNB, GREB1L, TLK2, DLG3, ZDHHC23, WDHD1, FBXW8, PAQR8, MIS12, RP11-255H23.2, ZNF714, NEMP1, SALL4, NONO, LIX1,
FZD5, RPL6, CHRNB4, CLCN5, EXOSC10, ZC4H2, SLC25A39P1, TUBA1B, PHF6, NPM1, AMER3, ZNF525, CECR2, ZNF280C, CRACD, KNOP1, SERINC5, EXO1, ATOH1, POGK, ESPL1, AGO1, H3C11, ZNF334, PRKDC,
FANCI, MAP3K9, DDIAS, PRR14L, SMC1A, SPDL1, CCDC77, MASTL, CPAP, RP11-113C12.4, ERC2, NUP210, KIF23, CLDN2, RRM2, AADAT, SINHCAF, SLC35B4, KEL, ARSL, DUSP6, BACH2, KIF18A, PCDH7, NCAPH,
ZNF462, KIF24, CENPV, TTC28, POLA1, ARHGAP19, ARHGAP32, STXBP5L, FLVCR1, DHX57, ANKEF1, GLYATL1, UNC5D, HASPIN, HNF1B, RNFT2, JADE3, LAPTM4B, ADGRV1, PEG10, BCL9, POU2F1, SFPQ, PAICS, OFD1,
ZNF695, CDC6, PNN, ATXN7L3B, SIMC1, NUCLEOLIN, CELSR3, TCERG1, ST8SIA3, SYCP2L, NUP153, HUNK, GRHL2, DNMT3A, SP1, CNOT1, NLGN3, BNIP3P17, HAS2, TOPBP1, RP11-167N24.3, EMC3-AS1, CDC25A, RBBP8, CHD8,
XRCC5, ZMYM4, PSTPIP2, LRRC9, EFS, H2BC12, IPO9, PRTG, EXPH5, RPL5, KIT, NASP, NDC1, PRRC2C, SLC16A9, ZNF85, H1-3, ZNF737, EPHA6, DLG5, AMOT, RP11-520B13.8, MBTD1, SCN11A
